# syndromic microphthalmia 16

Organism: Saccharomyces cerevisiae S288C
Source: Alliance of Genome Resources disease annotations
Evidence codes: IEA electronic annotation

An isolated microphthalmia that is characterized by bilateral severe microphthalmia or anophthalmia with variable presence of midline defects, including cleft lip and palate, absence of frontal and/or sphenoidal sinuses, and absent pituitary gland and that has material basis in compound heterozygous mutation in the RAX gene on chromosome 18q21.

Associated genes (1):
- YHP1 (Yhp1p): implicated via orthology, IEA based on RAX (Hsa)

Identifier: DOID:0060842
Synonyms: isolated microphthalmia 3; MCOP3; RAX-related condition
Parent terms: is a autosomal recessive disease; is a syndromic microphthalmia; is a isolated microphthalmia
